Gene set: Multi-ciliated Epithelial Cell Differentiation (GO:1903251)
Species: Homo sapiens
Database: Enrichr library GO Biological Process 2026
Set type: genes annotated to a Gene Ontology biological process
Resource: http://www.geneontology.org/

Genes (9):
- CCDC78 (coiled-coil domain containing 78)
- CCNO (cyclin O)
- CEP152 (centrosomal protein 152)
- CEP63 (centrosomal protein 63)
- DEUP1 (deuterosome assembly protein 1)
- E2F4 (E2F transcription factor 4)
- MCIDAS (multiciliate differentiation and DNA synthesis associated cell cycle protein)
- NFIB (nuclear factor I B)
- PLK4 (polo like kinase 4)
